# Extraocular Muscles Weakness in Myasthenia Gravis

Organism: Homo sapiens
Source: Enrichr library Elsevier Pathway Collection
Set type: genes taking part in a curated pathway
Resource: http://www.transgene.ru/disease-pathways/

Genes (16):
AGRN, C3, C9, CAV3, CD46, CD55, CD59, DGKZ, DOK7, LRP4, MUSK, MYL9, MYLK, PAK1, RAC1, RAPSN
